ZNF358 (zinc finger protein 358)
Homo sapiens, ChEA3 tissue library, pancreas

Content: genes co-expressed with the factor in samples of this tissue

Co-expressed genes (300):
ZER1, TLE5, UBXN6, MARK4, FOXP4, GNA11, TESK1, SH3GL1, IRF2BP1, DAPK3, MBD3, RAB11B, MLLT1, AP3D1, FKBP8, CSNK1G2, MIDN, USP20, ERF, STRN4, MAN2B1, PIK3R2, FBRS, BTBD2, REPIN1,
CIC, GLIS2, R3HDM4, MED16, PKN1, RAB11FIP3, AHDC1, ZDHHC1, SCARF2, ZNF768, ZNF205, RFX1, AGAP3, CAMSAP3, NAA60, ATN1, KLC2, RAI1, PTPN23, ABL1, PHF1, RFNG, DLGAP4, SF3A2, TMEM184B,
MXD4, ZNF316, TBC1D10B, LRP3, ZNF219, FBXW4, INPP5E, POLRMT, XAB2, PLEKHM2, WIZ, ABHD8, RP5-1187M17.10, DAB2IP, ULK1, IGSF8, NELFB, ZNF213, ZNF775, RANBP3, SGSH, ARHGDIA, CDIPT, PIP5K1C, ARL8A,
REXO1, GNB2, FURIN, MAP2K7, CSNK1E, TLE2, CASKIN2, MARK2, TAB1, ZNF865, RAB43, FZR1, DMWD, ZNF579, LZTS2, PTOV1, BCAR1, KRABD3, NUCB1, NR1H2, SCAF1, ZNF513, AP2A1, SORBS3, PPP1R26,
DGCR2, PIM3, AKAP17A, FIZ1, EBF4, DVL3, EVI5L, PRR12, MED25, PGAP6, FLYWCH1, ZBTB47, PIGQ, H1-10, SUN2, SHC2, ZNF703, AXIN1, PIAS4, ZNF687, NCKAP5L, RAVER1, KDM4B, FBRSL1, RUSC2,
SLC38A10, ZNF444, OTUD5, SGTA, PHETA1, WDR24, CSNK1D, NOP53, PLEKHH3, STK11, MAP3K11, COL6A1, BRD3, RNF126, GRAMD1A, SETD1A, PCIF1, TFE3, ZBED1, TBKBP1, CTDSP1, CIZ1, SMARCA4, CRTC2, CHERP,
ATG9A, VPS51, GAA, ADAT3, AKAP8L, KCTD17, GIT1, PRKCSH, PPP6R1, CORO7, EVA1B, USF2, MAP7D1, BICRA, ARSA, LRFN3, GSK3A, ZNF777, UPF1, ARHGEF40, ZNF282, FBXW5, PLPPR2, MGRN1, MARCHF9,
SIRT6, KIFC3, SSBP3, COL6A2, MAP1S, ATG4D, ZBTB45, ZSWIM4, SKI, GTF2F1, STARD10, TSC22D4, ZNF628, SEMA4C, SIX5, IL17RC, KLF16, RALGDS, TBX2, MIER2, CRTC1, CNOT12, ZNF837, SELENON, VWA1,
ZSWIM9, MTSS2, LEMD2, MAZ, HIC1, SCAMP4, MEF2D, COQ8B, CCDC9, MEX3D, VEGFB, PCGF2, BCL3, EGLN2, TBC1D9B, FRS3, SLC39A13, CAMTA2, CCAR2, CYB5R3, CTBP1, CARD10, GNAI2, NSMF, PCBP4,
TPRN, TMUB1, RNF220, RARA, MGAT1, PACS2, PPP2R1A, PPP1R12C, CC2D1A, CUEDC1, ZNF598, SLC66A2, CHMP1A, NBL1, FAM20C, SOD3, GRN, SDF4, LDB1, ABHD17A, PFKL, TMEM250, NYAP1, CST3, WDTC1,
MNT, DUSP8, WDR81, EFEMP2, GTF2IRD1, AJM1, MMP15, RXRA, CDK9, TMEM129, CACFD1, BSG, TFEB, RNPEPL1, GTPBP6, ARHGAP39, CHPF2, LAMB2, MIB2, DGKQ, JUND, KIAA0930, KMT2B, EPN1, PHC2,
OBSL1, NUMA1, DOT1L, RABL6, KIAA2013, FHIP2B, PNPLA6, DUS1L, IFT140, ELL, CTIF, NFIC, CDC42EP1, TSNARE1, PITPNM1, TBC1D17, MAPK3, ZYX, RNF187, SELENOO, HDAC11, TOM1, FAM234A, OAF, SNAPC4
